Organism: Homo sapiens
Source: LncTarD

Positively regulated targets (2):
- KDM1B (lysine demethylase 1B): Gastric cancer, ceRNA(miR-3196), cell proliferation(+);cell migration(+);cancer progression(+); PMID 30944080
- OTX1 (orthodenticle homeobox 1): Breast cancer, ceRNA(miR-3196), cell proliferation(+);apoptosis process(-);cell migration(+);epithelial to mesenchymal transition(+); PMID 31264061

Negatively regulated targets (1):
- miR-542-3p: Osteosarcoma, cell proliferation(+);cell migration(+);cell invasion(+);apoptosis process(-); PMID 31696461

Regulator (lncRNA or gene): ADPGK-AS1 (ADPGK antisense RNA 1)
